Organism: Sus scrofa
Source: Gene Ontology annotations
Aspect: cellular component
Evidence codes: IBA biological aspect of ancestor; IEA electronic annotation

Genes annotated directly (1):
- CUL4B (cullin 4B): part of, IBA; IEA

Genes annotated directly: part of, IEA (5):
- WDR77 (WD repeat domain 77)
- DTL
- RBX1 (ring-box 1)
- DDB2 (damage specific DNA binding protein 2)
- WDTC1 (WD and tetratricopeptide repeats 1)

GO term: Cul4B-RING E3 ubiquitin ligase complex
A ubiquitin ligase complex in which a cullin from the Cul4B subfamily and a RING domain protein form the catalytic core; substrate specificity is conferred by unknown subunits.
Identifier: GO:0031465
Synonyms: cullin-RING ligase 4B
Parent terms: is a Cul4-RING E3 ubiquitin ligase complex
